# Mitochondria

Organism: Rattus norvegicus
Source: miEAA, miRWalk Organs mature

microRNAs (6):
rno-miR-16-5p rno-miR-322-5p rno-miR-214-3p rno-miR-15b-5p rno-miR-195-5p rno-miR-499-5p
